post-embryonic development
Rattus norvegicus, Gene Ontology annotations

The process whose specific outcome is the progression of the organism over time, from the completion of embryonic development to the mature structure. See embryonic development.

Identifier: GO:0009791
Parent terms: is a multicellular organismal process; part of multicellular organism development
Child terms with annotated genes: post-embryonic animal morphogenesis (11); post-embryonic camera-type eye development (11); post-embryonic hemopoiesis (6)
Aspect: biological process
Evidence codes: IDA direct assay; IEA electronic annotation; IEP expression pattern; ISO sequence orthology; ISS sequence or structural similarity

Genes annotated directly (10):
- Abl1 (ABL proto-oncogene 1, non-receptor tyrosine kinase): acts upstream of or within, ISO | involved in, IEA
- Lhx1 (LIM homeobox 1): acts upstream of or within, ISO | involved in, ISS
- Pnliprp2 (pancreatic lipase related protein 2): involved in, IEP PMID:8203536
- Igf2r (insulin-like growth factor 2 receptor): involved in, IEP PMID:18824840
- Clps (colipase): involved in, IEP PMID:8203536
- Serpina7 (serpin family A member 7): involved in, IDA PMID:1520259
- Stk36 (serine/threonine kinase 36): involved in, IEA; ISO
- Abl2 (ABL proto-oncogene 2, non-receptor tyrosine kinase): acts upstream of or within, ISO | involved in, IEA
- Pnlip (pancreatic lipase): involved in, IDA PMID:15181189; IEP PMID:8203536
- Szt2 (SZT2 subunit of KICSTOR complex): acts upstream of or within, ISO | involved in, ISS

Genes annotated directly: acts upstream of or within, ISO (102):
- Inppl1 (inositol polyphosphate phosphatase-like 1)
- Acadm (acyl-CoA dehydrogenase medium chain)
- Dicer1 (dicer 1 ribonuclease III)
- Serp1 (stress-associated endoplasmic reticulum protein 1)
- Nppc (natriuretic peptide C)
- Slc4a10 (solute carrier family 4 member 10)
- Gnas (GNAS complex locus)
- Eva1a (eva-1 homolog A, regulator of programmed cell death)
- Gabrg2 (gamma-aminobutyric acid type A receptor subunit gamma 2)
- Cfc1 (cryptic, EGF-CFC family member 1)
- Mnx1 (motor neuron and pancreas homeobox 1)
- Foxp2 (forkhead box P2)
- Mir34b (microRNA 34b)
- Ndn (necdin, MAGE family member)
- Heg1 (heart development protein with EGF-like domains 1)
- Apob (apolipoprotein B)
- Bcl11b (BCL11 transcription factor B)
- Bcl2l11 (Bcl2-like 11)
- Bpnt2 (3'(2'), 5'-bisphosphate nucleotidase 2)
- Ago2 (argonaute RISC catalytic component 2)
- Atg7 (autophagy related 7)
- Myt1 (myelin transcription factor 1)
- Tmtc3 (transmembrane O-mannosyltransferase targeting cadherins 3)
- Bmp4 (bone morphogenetic protein 4)
- Acvr2b (activin A receptor type 2B)
- Zfx (zinc finger protein X-linked)
- Slc18a2 (solute carrier family 18 member A2)
- Fgfr2 (fibroblast growth factor receptor 2)
- Mir449a (microRNA 449a)
- Aldh5a1 (aldehyde dehydrogenase 5 family, member A1)
- Atn1 (atrophin 1)
- Rc3h2 (ring finger and CCCH-type domains 2)
- Itpr1 (inositol 1,4,5-trisphosphate receptor, type 1)
- Mmut (methylmalonyl-CoA mutase)
- Sox6 (SRY-box transcription factor 6)
- Ash1l (ASH1 like histone lysine methyltransferase)
- Arid5b (AT-rich interaction domain 5B)
- Cela1 (chymotrypsin like elastase 1)
- Gnaq (G protein subunit alpha q)
- Zfp950l8 (zinc finger protein 950 like 8)
- Tet2 (tet methylcytosine dioxygenase 2)
- Cyp1a2 (cytochrome P450, family 1, subfamily a, polypeptide 2)
- Morc3 (MORC family CW-type zinc finger 3)
- Rab3a (RAB3A, member RAS oncogene family)
- Asl (argininosuccinate lyase)
- Chst11 (carbohydrate sulfotransferase 11)
- Dlk1 (delta like non-canonical Notch ligand 1)
- Bax (BCL2 associated X, apoptosis regulator)
- Ercc2 (ERCC excision repair 2, TFIIH core complex helicase subunit)
- Ehbp1l1 (EH domain binding protein 1-like 1)
- Psen1 (presenilin 1)
- Kmt2a (lysine methyltransferase 2A)
- Aco1 (aconitase 1)
- Csrnp1 (cysteine and serine rich nuclear protein 1)
- Alx4 (ALX homeobox 4)
- Slc8a1 (solute carrier family 8 member A1)
- Mir449c (microRNA 449c)
- Flt3 (Fms related receptor tyrosine kinase 3)
- Ccdc47 (coiled-coil domain containing 47)
- Tiparp (TCDD-inducible poly(ADP-ribose) polymerase)
- Invs (inversin)
- Mtor (mechanistic target of rapamycin kinase)
- Tcf7l2 (transcription factor 7 like 2)
- Atm (ATM serine/threonine kinase)
- Selenop (selenoprotein P)
- Smad2 (SMAD family member 2)
- Nkx2-3 (NK2 homeobox 3)
- Tbce (tubulin folding cofactor E)
- Usp9x (ubiquitin specific peptidase 9, X-linked)
- Tgfbr1 (transforming growth factor, beta receptor 1)
- Dnmt3a (DNA methyltransferase 3 alpha)
- Emx1 (empty spiracles homeobox 1)
- Scn9a (sodium voltage-gated channel alpha subunit 9)
- Gata3 (GATA binding protein 3)
- Myl2 (myosin light chain 2)
- Helt (helt bHLH transcription factor)
- Nr4a2 (nuclear receptor subfamily 4, group A, member 2)
- Siah1 (siah E3 ubiquitin protein ligase 1)
- Sod2 (superoxide dismutase 2)
- Kcnj1 (potassium inwardly-rectifying channel, subfamily J, member 1)
- Etnk2 (ethanolamine kinase 2)
- Mapk8ip3 (mitogen-activated protein kinase 8 interacting protein 3)
- Atf5 (activating transcription factor 5)
- Ppp1r13l (protein phosphatase 1, regulatory subunit 13 like)
- Sgpl1 (sphingosine-1-phosphate lyase 1)
- Bcl2 (BCL2, apoptosis regulator)
- Gigyf2 (GRB10 interacting GYF protein 2)
- Dhcr7 (7-dehydrocholesterol reductase)
- Mecom (MDS1 and EVI1 complex locus)
- Kdm5b (lysine demethylase 5B)
- Mir34c (microRNA 34c)
- Mecp2 (methyl CpG binding protein 2)
- Tal2 (TAL bHLH transcription factor 2)
- Dnmt3l (DNA methyltransferase 3 like)
- Schip1 (schwannomin interacting protein 1)
- Terc (telomerase RNA component)
- Prdm1 (PR/SET domain 1)
- Tp73 (tumor protein p73)
- Sema3c (semaphorin 3C)
- Plekha1 (pleckstrin homology domain containing A1)
- Llgl2 (LLGL scribble cell polarity complex component 2)
- Ireb2 (iron responsive element binding protein 2)

Further genes annotated to more specific terms (22):
- Atrx (ATRX, chromatin remodeler)
- Jak2 (Janus kinase 2)
- Ahr (aryl hydrocarbon receptor)
- Grk1 (G protein-coupled receptor kinase 1)
- Flt1 (Fms related receptor tyrosine kinase 1)
- Bak1 (BCL2-antagonist/killer 1)
- Hmgn1 (high mobility group nucleosome binding domain 1)
- Mir23a (microRNA 23a)
- Muc4 (mucin 4, cell surface associated)
- Myo1e (myosin IE)
- Dscam (DS cell adhesion molecule)
- Large1 (LARGE xylosyl- and glucuronyltransferase 1)
- Kdr (kinase insert domain receptor)
- Crb1 (crumbs cell polarity complex component 1)
- Klf4 (KLF transcription factor 4)
- Kat8 (lysine acetyltransferase 8)
- Fzd5 (frizzled class receptor 5)
- Enpp1 (ectonucleotide pyrophosphatase/phosphodiesterase 1)
- Vps54 (VPS54 subunit of GARP complex)
- Ccdc66 (coiled-coil domain containing 66)
- Vegfa (vascular endothelial growth factor A)
- Ercc1 (ERCC excision repair 1, endonuclease non-catalytic subunit)
